Organism: Mus musculus
Source: Enrichr library MGI Mammalian Phenotype Level 4 2024
Set type: genes associated with a phenotype
Resource: http://www.informatics.jax.org/

Genes (24):
- Dlx6 (distal-less homeobox 6)
- Trps1 (transcriptional repressor GATA binding 1)
- Csgalnact1 (chondroitin sulfate N-acetylgalactosaminyltransferase 1)
- Tmem53 (transmembrane protein 53)
- Cited2 (Cbp/p300-interacting transactivator, with Glu/Asp-rich carboxy-terminal domain, 2)
- Npr2 (natriuretic peptide receptor 2)
- Sh3pxd2b (SH3 and PX domains 2B)
- Idua (iduronidase, alpha-L)
- Ptch1 (patched 1)
- Mir140 (microRNA 140)
- Gas1 (growth arrest specific 1)
- Nkx3-2 (NK3 homeobox 2)
- Braf (B-Raf proto-oncogene, serine/threonine kinase)
- Hapln1 (hyaluronan and proteoglycan link protein 1)
- Col2a1 (collagen, type II, alpha 1)
- Gsc (goosecoid homeobox)
- Sp3 (trans-acting transcription factor 3)
- Dlx5 (distal-less homeobox 5)
- Nog (noggin)
- Arl6 (ADP-ribosylation factor-like 6)
- Fgfr2 (fibroblast growth factor receptor 2)
- Bbs5 (Bardet-Biedl syndrome 5)
- Ltbp3 (latent transforming growth factor beta binding protein 3)
- Evc2 (EvC ciliary complex subunit 2)

Set: Abnormal Basicranium Morphology MP:0010029
